Coxsackievirus A22 2c
Homo sapiens, Enrichr library Virus-Host PPI P-HIPSTer 2020

Set type: human proteins that interact, or are predicted to interact, with a virus or viral protein
Resource: http://phipster.org/

Genes (23):
- SRC (SRC proto-oncogene, non-receptor tyrosine kinase)
- GRB2 (growth factor receptor bound protein 2)
- YWHAZ (tyrosine 3-monooxygenase/tryptophan 5-monooxygenase activation protein zeta)
- FIGNL1 (fidgetin like 1)
- YWHAE (tyrosine 3-monooxygenase/tryptophan 5-monooxygenase activation protein epsilon)
- TERF2 (telomeric repeat binding factor 2)
- ATAD3A (ATPase family AAA domain containing 3A)
- PSMC1 (proteasome 26S subunit, ATPase 1)
- ATM (ATM serine/threonine kinase)
- TAP2 (transporter 2, ATP binding cassette subfamily B member)
- SIRT1 (sirtuin 1)
- TK1 (thymidine kinase 1)
- VCP (valosin containing protein)
- YWHAH (tyrosine 3-monooxygenase/tryptophan 5-monooxygenase activation protein eta)
- YWHAB (tyrosine 3-monooxygenase/tryptophan 5-monooxygenase activation protein beta)
- PSMC5 (proteasome 26S subunit, ATPase 5)
- BRCA1 (BRCA1 DNA repair associated)
- TERF1 (telomeric repeat binding factor 1)
- STAT3 (signal transducer and activator of transcription 3)
- YWHAG (tyrosine 3-monooxygenase/tryptophan 5-monooxygenase activation protein gamma)
- SFN (stratifin)
- YWHAQ (tyrosine 3-monooxygenase/tryptophan 5-monooxygenase activation protein theta)
- STAT1 (signal transducer and activator of transcription 1)
